Relations of Homo sapiens TMEM177 in curated interaction databases, through Pathway Commons

TMEM177 interacts with AQP3 (BioGRID) [PMID 33961781]; CCNF (BioGRID) [PMID 36114006]; CDK7 (BioGRID) [PMID 36042349]; COA3 (IntAct) [PMID 23260140]; CPVL (IntAct/BioGRID) [PMID 26186194, 28514442]; GADD45GIP1 (BioGRID) [PMID 22939629]; GPR182 (BioGRID) [PMID 33961781]; HIF1AN (BioGRID) [PMID 26972000]; HPDL (BioGRID) [PMID 22939629]; HSPD1 (BioGRID) [PMID 33961781]; INS (BioGRID) [PMID 32457219]; MCOLN3 (BioGRID) [PMID 26186194]; MRPL11 (BioGRID) [PMID 22939629]; MRPL15 (BioGRID) [PMID 22939629]; MRPL16 (BioGRID) [PMID 22939629]; MRPL19 (BioGRID) [PMID 22939629]; MRPL24 (BioGRID) [PMID 22939629]; MRPL38 (BioGRID) [PMID 22939629]; MRPL44 (BioGRID) [PMID 22939629]; MRPL45 (BioGRID) [PMID 22939629]; MRPL49 (BioGRID) [PMID 22939629]; MRPL50 (BioGRID) [PMID 22939629]; MRPL51 (BioGRID) [PMID 22939629]; MRPL52 (BioGRID) [PMID 22939629]; MRPL9 (BioGRID) [PMID 22939629].
TMEM177 interacts with NADK2 (BioGRID) [PMID 22939629]; NDUFA4 (BioGRID) [PMID 27499296]; NIT2 (BioGRID) [PMID 22939629]; NT5E (BioGRID) [PMID 22939629]; OXCT1 (BioGRID) [PMID 22939629]; PAICS (BioGRID) [PMID 22939629]; PDPN (BioGRID) [PMID 33961781]; PNP (BioGRID) [PMID 22939629]; PTBP1 (BioGRID) [PMID 22939629]; RRM1 (BioGRID) [PMID 22939629]; S100A16 (BioGRID) [PMID 22939629]; SEPTIN11 (BioGRID) [PMID 22939629]; SLC22A4 (BioGRID) [PMID 33961781]; SLC25A3 (BioGRID) [PMID 22939629]; SRSF3 (BioGRID) [PMID 22939629]; SYNCRIP (BioGRID) [PMID 22939629]; TSR1 (BioGRID) [PMID 22939629]; WDR5 (BioGRID) [PMID 33022573].